Disease: lower respiratory tract disease
Species: Xenopus tropicalis
Database: Alliance of Genome Resources disease annotations
Description: A respiratory system disease which involves the lower respiratory tract.
Identifier: DOID:0050161
Parent terms: is a respiratory system disease
Child terms with annotated genes: bronchial disease (733); pleural disease (53); lung disease (1285)
Further genes annotated only to more specific terms: 1299
Evidence codes: IEA electronic annotation

Associated genes (6):
- LOC100497569 (galactoside 2-alpha-L-fucosyltransferase 2): implicated via orthology, IEA based on FUT2 (Hsa)
- LOC100487812 (galactoside 2-alpha-L-fucosyltransferase 2): implicated via orthology, IEA based on FUT2 (Hsa)
- il1b (interleukin 1 beta): implicated via orthology, IEA based on IL1B (Hsa)
- fut1 (fucosyltransferase 1 (H blood group)): implicated via orthology, IEA based on FUT2 (Hsa)
- fut2 (fucosyltransferase 2 (H blood group)): implicated via orthology, IEA based on FUT2 (Hsa)
- LOC105946938 (interleukin-1 beta-like): implicated via orthology, IEA based on IL1B (Hsa)
